# GOBP_CELLULAR_RESPONSE_TO_HORMONE_STIMULUS

Organism: Mus musculus
Source: MSigDB 2026.2.Mm, GO biological process

cellular response to hormone stimulus

Members (742):
Ahcyl1, Il1b, Lpin3, Greb1l, Inhba, Gsk3a, Xbp1, Foxo4, Insr, Tnfsf4, Pkm, Mn1, Pik3r1, Sp1, Insig1, Npc1, Usp8, Fbp1, Pip4k2c, Cyp7b1, Reg1, Rarres2, Kbtbd2, Zfp536, Prkca,
Cav2, Tbc1d4, Grb10, Nono, Shoc2, Ugt1a8, Tcf21, Nfe2l2, Serpina12, Mgarp, Car3, Camk2a, Osbpl8, Pparg, Ffar3, Nucks1, Jak1, Agrp, Ghsr, Sirt1, Tbx2, Cpeb1, Dennd4c, Ctsd, Carm1,
Fgb, Foxh1, Nr4a2, Pik3ca, Trim63, Nr1h2, Nppa, Cry2, Klf11, Rxra, Sst, Mir493, Prkcq, Insrr, Appl1, Klf9, Hdac9, Wbp2, Foxp1, Pml, Ptger4, Ptf1a, Slc2a4, Stat6, Adra2a,
Csrp3, Myod1, Ucp1, Blvra, Gnrhr, Lbh, Ccl2, Rab8a, Rock2, Rnf7, Prmt2, Ugt1a7c, Rhoq, Cflar, Gpr22, Crebrf, Kmt2e, Nedd4, Bcas3, Nsmf, P2ry4, Mir494, Rxfp1, Fkbp4, Vamp2,
Padi2, Opa1, Ramp2, Ubr5, Serpinf1, Fyn, Rxrb, Il18, Cga, Thra, Dnaaf4, Atp6v1h, Cnot9, Mir297-1, Cry1, Mup5, Por, Ghrl, Mir126a, Mir148a, Atp6v1c1, Ccdc62, Srsf5, Rb1, Prkcb,
Atp6v0e, Gprin3, Apc, G6pc1, Cdk2, Gcg, Bglap2, C1qtnf12, Dnai1, Cav1, Eif4ebp2, Vps54, Adrm1, Stat5a, Ptger2, Gdf15, Mup2, Naip2, Atp5f1a, Ptprf, Mbd5, Inpp5k, Scgb2a2, Gata1, Ufl1,
Bmp4, Scnn1g, Ntrk2, Bglap, Heyl, Atp6v1a, Atp1a1, Srarp, Cnot2, Ccl21a, Ednra, Rap1gds1, Stc1, Mirlet7e, Mas1, Lmbrd1, Ugt1a1, Esrrb, Qrfpr, Cul7, Aqp1, Ptges3, Jun, Kdm6a, Prl,
Gclm, Esrra, Klf3, Nr1d1, Ddx17, Cfl1, Ube2l3, Pip4k2a, Mir672, P2ry6, Rarg, Thap11, Obp2a, Avpr1a, Mup4, Uso1, Sorbs1, Sorl1, Fosb, Jak2, Hsf1, Mir207, Anxa5, Kank1, Kdm4c,
Hdac6, Sh2b2, Mir466e, Sgcb, Mzb1, Foxe1, Prkaa2, Myo1c, Abcg2, Foxo1, Dhrs3, Pip4k2b, Smyd3, Adcy8, Atp6v0b, Ar, Rarb, Agt, Zfp747l1, Zbtb7b, Top1, Fut7, Ctsb, Epha8, Nr5a1,
Grb2, Agtrap, Rest, Thrb, Lhcgr, Sstr4, Agtr1a, Ankrd26, Ephx1, Rab13, Gphb5, Ndel1, Ncl, Atp2b1, Ugt1a2, Alas1, Epha5, Adtrp, Srsf3, Slit2, Mir466b-2, Scnn1b, Ace, Irs1, Nr1h3,
Rbfox2, Prkcd, Sirt6, Pelp1, Hcn2, Fbxw8, Fer, Atp1a2, Ufsp2, Nr4a3, Tbx1, Trim68, Ptger3, Lancl2, Slc25a33, Raf1, Tmf1, Arid5a, Phex, Phb1, Trp63, Lats2, Bglap3, Esr2, Atp6v1d,
Cps1, Mir466b-8, Neurod1, Nucb2, Gata6, Lep, Lepr, Slc27a4, Atp6v0c, Brca1, Csk, Strn3, Hmgcs2, Gkap1, Pdpk1, Ugt1a6b, Echdc3, Ncoa1, Hras, Ube3a, Gstp1, Hdac2, Ogt, Prlr, Stat3,
Tsc2, Crk, Mir146, Hnrnpu, Smarcc1, Zfp106, Gpr150, Prkar1a, Cyp11a1, Pou4f2, Cnot1, Mir195a, Ddr2, Rpe65, Sos2, Atp6v1f, Paqr7, Nr5a2, Gnas, Rara, Cckar, Capn10, Blvrb, Sstr1, Ncf2,
Akap13, Pcsk9, Mir142, Kdm5d, Pde3a, Car2, Pid1, Avpr2, Akap8, Tat, Mup1, Sfrp1, Fbn1, Zfp592, Kdm3a, Pak1, Zfp366, Sva, Paqr8, Nr0b1, Ccna2, Snx5, Lncbate10, Ppard, Pdk4,
Ncoa5, Ufm1, Rpl32, Ptprj, Notch1, Ocstamp, Ucn2, Tnf, Gh, Vps18, Cul5, Lpl, Igf1r, Ahr, Cnot3, Mir125a, Adipoq, Npas4, Igfbp2, Ptgdr, Mtcl2, Errfi1, Parp1, Ugt1a9, Appl2,
Shc1, Ghrhr, mt-Nd3, Ceacam2, Slc26a6, Cyp27b1, Avpr1b, Tfpi, Map1b, Ncoa2, Mettl21c, Tyk2, Slc30a10, Acbd7, Sos1, Ren1, Akt2, Akt3, Lmo3, Cdk12, Sfr1, Bbs4, Mtor, Syap1, Wt1,
Naip1, Mir451a, Actn2, Nr1d2, Esrrg, Ccl19, Ins2, Star, Skp2, Bcar1, Crhr2, Leprot, Inhbb, Nck1, Ncoa3, Wdtc1, Lats1, Ccr7, Gata4, Sox10, Actn4, Gpld1, Pklr, Mir125b-1, Prkaca,
Nkx6-1, Klf5, Ywhah, Acod1, Slc27a1, Slc9a1, Shq1, Mir466b-1, Taf7, Cpeb2, Ddrgk1, Crkl, Foxo3, C1qtnf9, Prkd1, Ptpn1, Il23r, Per1, Npffr2, Cdc6, Rbm4, Cul3, Srebf1, Ang2, Socs1,
Tgfb1, Phb2, Pck1, Plcb1, Adipor1, Gpam, Hdac1, Mkks, Agtr2, Akr1c18, Tns2, Mapk3, Rab31, Pgr, Atp6v0d1, Ugcg, Myo5a, Eprs1, Slc2a8, Eif4ebp1, Pde4d, Otop1, Pax8, Mir143, AA986860,
Pdk2, Grk2, Mdm2, Prkdc, Rxfp2, Mir18, Cyp26b1, Mup3, Ppargc1b, Col6a1, Glp1r, Mfn2, Slit3, Mir466p, Rps6kb2, Prkce, Cyp11b2, Pten, Ezh2, Prokr1, Ctnnb1, Cacna2d3, Ppp5c, Zmiz1, Sik2,
Rbx1, Pde3b, Acsl1, Smarca4, Trarg1, Ghr, Mir708, Gcgr, Socs7, Ramp1, Ptpn11, Mef2c, Ide, Rab10, Trim24, Gdnf, Rangap1, Sgk1, Kank2, Rwdd1, Naip6, Efna5, Sstr5, Socs2, Gper1,
Crhbp, Ostn, Phip, Ptpre, Usf1, Mapk1, Ankrd13c, Il17a, Abhd2, Trerf1, Kat2b, Gm42742, Ube2i, Bmal1, Mir574, Prcp, Dnaja1, Gck, Med1, Isl1, Ywhag, Eif4e, Sstr3, Safb, Nfkb1,
Rxrg, Calcoco1, Agtr1b, Snw1, Trip4, Wnt1, Cyp26a1, Aldh1a3, Tshr, Mstn, Zbtb7a, Nr3c2, Ucp2, Ncor2, Fam114a1, Lpin1, Vdr, Sost, Casp9, Klf15, Fbxo32, Vwa2, Creb1, Gclc, Hcrtr1,
Cbs, Insig2, Safb2, Ptpra, Ddit4, Igf1, Ptpn2, Uri1, Klf4, Trib3, Rock1, Zfp36l1, Pik3r2, Irf1, Rdx, Ifnb1, Irs3, Bcar3, Ppara, Adcy6, Bdnf, Calr, Hcrtr2, Clock, Zfp764,
Map2k1, Stat5b, Igfbp1, Sco1, Gpr173, Ptgfr, Mir466c-1, Mir223, Stxbp4, Ceacam1, Rnf14, Mir155, Rac1, Mapkap1, Ncor1, Acaca, Adipor2, Uba5, Cpe, Mir206, Nr1h4, Glp2r, Irs4, Pim1, Ddx5,
Eef2k, Epha3, Got1, Dusp1, Marcks, Vps11, Usp26, Daxx, Hmga1, Ppp3ca, Or51e2, Klf2, Gnaq, Gsk3b, Ucp3, Dab2, Umodl1, Scnn1a, Akt1, Trh, Snai2, Tgif1, Fshr, Atp6v1g1, Anxa1,
Grb14, Zfp36l2, Rnf6, Edn1, Ass1, Crh, Foxa1, Ugt1a6a, Zdhhc7, Lpin2, Brd8, Prkci, Crhr1, Rela, Nr3c1, Atp6v0a2, Pik3r3, Rps6kb1, Cst11, Ins1, Sstr2, Ramp3, Nr2c1, Wnt10b, Ptk2,
Pck2, Aldh1a2, Park7, C2cd5, Ahsg, Cyfip1, Ctbp2, Irs2, a, Foxc2, Gpr21, Ep300, Zfp36, Prokr2, Pias2, Slc39a14, Itgb3, Asxl1, Psmc3ip, Erfe, Mir21a, Npffr1, Lonp1, Etnppl, Mup11,
Uchl3, Nodal, Mrgprh, Ppargc1a, Ccl21b, Hmga2, Inppl1, Pxn, Esr1, Socs3, Enpp1, Mir466b-3, Cldn18, Nkx3-1, Tcf7l2, Rhoa, Jak3, Mir466, Ctss, Zfp747, Sesn3, Prkcz, Mir145a, Nr4a1, Mir486,
Prkaa1, Src, Ctsh, Cyba, Map3k7, Fam107a, A1bg, Kmt2d, Csnk2b, Fos, Ucn3, Oxtr, Igf2, Trim72, Cuzd1, Qrfprl, Bbs2

Exact source: GO:0032870
